GO term: regulation of interleukin-1-mediated signaling pathway
Species: Canis lupus familiaris
Database: Gene Ontology annotations
Description: Any process that modulates the frequency, rate or extent of interleukin-1-mediated signaling pathway.
Identifier: GO:2000659
Synonyms: regulation of IL-1-mediated signaling pathway; regulation of interleukin-1-mediated signalling pathway
Parent terms: is a regulation of cytokine-mediated signaling pathway
Regulates: regulates interleukin-1-mediated signaling pathway
Child terms with annotated genes: negative regulation of interleukin-1-mediated signaling pathway (3)
Aspect: biological process
Evidence codes: IEA electronic annotation

Genes annotated directly (1):
- VRK2 (VRK serine/threonine kinase 2): involved in, IEA

Further genes annotated to more specific terms (3):
- OTUD4 (OTU deubiquitinase 4)
- IL1RN (interleukin 1 receptor antagonist)
- TAX1BP1 (Tax1 binding protein 1)
